Relations of Homo sapiens GSKIP in MSigDB transcription factor motif sets, through Pathway Commons

GSKIP has its expression controlled by E4F1; ELF2; ELK1; FOXN1; FOXO4; GABPA; GABPB2; SP1; ZEB1.